Organism: Mus musculus
Source: singleCellBase
Tissue: Ear

Markers, PMID 31204303 (4):
Myf5, Mymx, Myog, Tnnc1

Cell type: Muscle cells, Ear
Papers: Defective Tmprss3-Associated Hair Cell Degeneration in Inner Ear Organoids
